GO term: phosphoribosylglycinamide formyltransferase activity
Species: Homo sapiens
Database: Gene Ontology annotations
Description: Catalysis of the reaction: 10-formyltetrahydrofolate + N1-(5-phospho-D-ribosyl)glycinamide = tetrahydrofolate + N2-formyl-N1-(5-phospho-D-ribosyl)glycinamide.
Identifier: GO:0004644
Parent terms: is a hydroxymethyl-, formyl- and related transferase activity
Aspect: molecular function
Evidence codes: EXP inferred from experiment; IDA direct assay; IEA electronic annotation; TAS traceable author statement

Genes annotated directly (1):
- GART (phosphoribosylglycinamide formyltransferase, phosphoribosylglycinamide synthetase, phosphoribosylaminoimidazole synthetase): enables, EXP PMID:12450384; EXP PMID:12755606; TAS PMID:2050105; IDA PMID:2183217; 2 more
